protein acetyltransferase complex
Homo sapiens, Harmonizome dataset GO Cellular Component Annotations 2015

A complex that catalyzes the transfer of an acetyl group to a protein acceptor molecule. (Gene Ontology, GO_0031248)

Link: http://amigo.geneontology.org/amigo/term/GO:0031248
Set type: cellular component

Genes (92):
ACTB, ACTL6A, ATXN7L3, BRD1, BRD8, BRPF1, BRPF3, CREBBP, DMAP1, DR1, ELP1, ELP2, ELP3, ELP4, ENY2, EP300, EP400, EPC1, EPC2, HCFC1, ING3, ING4, ING5, JADE1, JADE2,
JADE3, KANSL1, KANSL1L, KANSL2, KANSL3, KAT14, KAT2A, KAT2B, KAT5, KAT6A, KAT6B, KAT7, KAT8, MAP3K7, MBIP, MCRS1, MEAF6, MORF4L1, MRGBP, MSL1, MSL2, MSL3, NAA10, NAA11, NAA15,
NAA16, NAA20, NAA30, NAA35, NAA38, NAA50, NAT16, OGT, PHF20, POLE3, POLE4, RUVBL1, RUVBL2, SAP130, SGF29, SUPT20H, SUPT20HL2, SUPT3H, SUPT7L, TADA1, TADA2A, TADA2B, TADA3, TAF10, TAF12,
TAF2, TAF4, TAF5, TAF5L, TAF6, TAF6L, TAF7, TAF9, TAF9B, TRRAP, UBAP2L, USP22, USP51, WDR5, YEATS2, YEATS4, ZZZ3
